Relations of Homo sapiens HCAR3 in MSigDB transcription factor motif sets, through Pathway Commons

HCAR3 has its expression controlled by CEBPA; ETS2; FOXA1; FOXF2; FOXJ1; FOXL1; FOXO1; FOXO4; MEIS1; POU2F1; RFX1; TEF.